GOBP_DISRUPTION_OF_ANATOMICAL_STRUCTURE_IN_ANOTHER_ORGANISM
Homo sapiens, MSigDB 2026.2.Hs, GO biological process

disruption of anatomical structure in another organism

Exact source: GO:0141060

Members (99):
C6, AZU1, C9, PGLYRP1, C8B, CCL17, CCL8, SEMG1, DEFB121, PPBP, DEFA5, CTSG, TAC1, F2, DEFB125, CCL11, H2BC11, RPS19, HMGN2, DEFA3, DEFB103B, MUC7, LCE3A, CCL18, C8A,
KNG1, PCYOX1L, CCL20, DEFB135, CCL19, PF4, GBP7, DEFB128, LTF, DEFB103A, DAO, CCL1, CCL25, CXCL9, TREM1, RPL30, CXCL12, CXCL2, CCL27, HTN3, DEFA6, C7, S100A12, CXCL1, ELANE,
PGLYRP4, CXCL3, CXCL10, CCL21, CSNK2B, CST11, DEFB132, USP7, LCE3B, NTS, KRT6A, NPPB, PGLYRP3, H2BC12, CCL28, STATH, CSNK2A1, CCL13, GBP3, LCE3C, CCL22, PI4KA, MPO, RNASE7, CXCL14,
DCD, HAMP, DEFB115, DEFB123, LYZ, DEFA1, DEFB4A, GBP2, GNLY, XCL1, C8G, DEFA4, DEFA1B, GBP1, TOR2A, HTN1, ARG1, DEFB118, CXCL11, CXCL13, CXCL8, LGALS3, GBP5, C5
